microRNA set: ZBED2
Species: Homo sapiens
Database: miEAA, miRTarBase mature

microRNAs (6):
- hsa-miR-451b
- hsa-miR-335-5p
- hsa-miR-4502
- hsa-miR-1277-5p
- hsa-miR-494-3p
- hsa-miR-889-3p
